Organism: Homo sapiens
Source: Harmonizome dataset GWAS Catalog SNP-Phenotype Associations
Set type: phenotype
Association: gene-phenotype associations by manual GWAS curation
Measurement: genetic association by data aggregation from genome-wide association and other genetic association studies

Genes (51):
WNT16, SEM1, COLEC10, CCDC170, LOC102724957, FAM3C, LRP5, HROB, FUBP3, SP7, JAG1, SMG6, MEF2C-AS1, TNFRSF11A, AXIN1, MPP7, MARK3, IDUA, DNM3, SMOC1, NME8, LEKR1, CPED1, DCDC1, MAPT,
GPATCH1, PDXDC1, USF3, CPN1, TMEM263, FMN2, CLDN14, ABCF2, MEF2C, ADAMTS18, RPL37AP7, MIMS1, XKR9, RSPH14, IBSP, LOC100133286, CTNNBL1, LOC100507377, TGFBR3, BET1L, IL21R, CNTNAP2, RERE, GRB10, RBMS3,
COL11A1

Gene list: Bone mineral density
The amount of mineral per square centimeter of BONE. This is the definition used in clinical practice. Actual bone density would be expressed in grams per milliliter. It is most frequently measured by X-RAY ABSORPTIOMETRY or TOMOGRAPHY, X RAY COMPUTED. Bone density is an important predictor for OSTEOPOROSIS. (Experimental Factor Ontology, EFO_0003923)
Link: https://www.ebi.ac.uk/gwas/search?query=Bone mineral density
